GO term: sulfate assimilation
Species: Escherichia coli K-12
Database: Gene Ontology annotations
Description: The pathways by which inorganic sulfate is processed and incorporated into sulfated compounds.
Identifier: GO:0000103
Synonyms: sulphate assimilation
Parent terms: is a sulfur compound metabolic process
Aspect: biological process
Evidence codes: IBA biological aspect of ancestor; IDA direct assay; IEA electronic annotation; IMP mutant phenotype

Genes annotated directly (7):
- cysC (adenylyl-sulfate kinase): involved in, IEA; IBA
- cysD (sulfate adenylyltransferase subunit 2): involved in, IDA PMID:2828368; IEA; IBA
- cysI (sulfite reductase, hemoprotein subunit): involved in, IDA PMID:4144254; IBA; IEA
- cysJ (sulfite reductase, flavoprotein subunit): involved in, IDA PMID:4144254; IEA
- cysN (sulfate adenylyltransferase subunit 1): involved in, IDA PMID:2828368; IEA
- cysQ (3'(2'),5'-bisphosphate nucleotidase): acts upstream of or within, IMP PMID:1729235 | involved in, IBA
- cysZ (sulfate:H(+) symporter): involved in, IMP PMID:6302202; IEA; IBA

Complexes and other annotated entities (2):
- Sulfate adenylyltransferase complex: involved in, IDA PMID:2828368
- Sulfite reductase [NADPH] complex: involved in, IDA PMID:4144254
